Organism: Homo sapiens
Source: miEAA, NPInter mature

microRNAs (1):
- hsa-miR-106a-3p

microRNA set: AC007036.5
